# GOCC_MIDBODY

Organism: Mus musculus
Source: MSigDB 2026.2.Mm, GO cellular component

midbody

Members (222):
1700009N14Rik, Abraxas2, Agap2, Agbl5, Alkbh4, Ankle1, Ankrd45, Ankrd54, Anln, Anxa11, Anxa2, Apc2, Arf6, Arhgap33os, Arl2bp, Arl3, Arl8a, Arl8b, Aspm, Atxn10, Aurkb, Aurkc, BC004004, Bcl3, Birc5,
Birc6, C9orf72, Capg, Ccdc124, Ccdc146, Ccdc66, Ccdc69, Cdc42, Cdca8, Cdk1, Cdkl5, Celf2, Cenpe, Cenpf, Cenpv, Cep126, Cep44, Cep55, Chmp1a, Chmp1b, Chmp2a, Chmp2b, Chmp3, Chmp4b, Chmp4c,
Chmp5, Chmp6, Chmp7, Ciao2b, Cit, Clic4, Cntrl, Cpeb3, Crmp1, Ctdp1, Ctnnd1, Cyld, Dapk3, Dctn3, Ddx11, Defa2, Defa22, Defa23, Defa24, Defa25, Defa26, Defa3, Defa31, Defa5, Dnm2,
Dtnbp1, Ect2, Eml3, Eml4, Entr1, Erh, Exoc1, Exoc2, Exoc3, Exoc4, Exoc5, Exoc6, Exoc7, Fam50b, Firrm, Flcn, Foxl2, Gdi1, Gem, Gnai1, Gnai2, Gnai3, Gnl3, Hepacam2, Hnrnpu,
Hsp90b1, Hspa5, Il16, Incenp, Iqgap1, Ist1, Jtb, Katna1, Katnb1, Katnbl1, Keap1, Kif13a, Kif14, Kif20a, Kif20b, Kif23, Kif3b, Kif4, Klhdc8b, Klhl9, Lats1, Luzp1, Lyrm1, Lzts2, Mak,
Map10, Map7d1, Map7d2, Mapre3, Mark4, Mbd5, Mical1, Mical3, Mitd1, Mplkip, Mplkipl1, Mtcl1, Mtcl2, Myh10, Nat10, Nek2, Nexmif, Nudc, Nup62, Or2a7, Osgin1, Pdcd6ip, Pdxp, Pik3c3, Pik3cb,
Pin1, Pitpnm1, Pkn1, Pkn2, Pkp4, Plk1, Poldip2, Ppp1cc, Prc1, Psrc1, Ptch1, Ptpn13, Rab11fip3, Rab11fip4, Rab8a, Racgap1, Rack1, Rad21, Rala, Ralb, Ran, Rap2a, Rasgef1b, Rasl2-9, Rcc2,
Rdx, Rhoa, Rnf8, Safb, Sccpdh, Septin1, Septin12, Septin2, Septin6, Septin7, Sh3glb1, Shcbp1, Sirt2, Slc2a1, Spag5, Spart, Spast, Ssh1, Ssna1, Stk17b, Stx2, Svil, Syne1, Tacc1, Tbck,
Tex14, Trappc14, Triobp, Tsg101, Ttc23l, Ttc28, Ttll12, Txndc9, Urb2, Usp3, Usp50, Usp8, Uvrag, Vamp8, Vps37b, Vps4a, Vps4b, Wiz, Ypel5, Zfp330, Zfyve19, Zfyve26

Exact source: GO:0030496
